Organism: Rattus norvegicus
Source: miEAA, GO Annotations indirect mature

microRNAs (1):
- rno-miR-30a-5p

microRNA set: negative regulation of ubiquitin-dependent protein catabolic process (GO:2000059)
